Organism: Homo sapiens
Source: Enrichr library DSigDB
Set type: genes related to a drug: targets, kinase assay hits, perturbation signatures and literature links
Resource: http://tanlab.ucdenver.edu/DSigDB/DSigDBv1.0/

Genes (25):
FABP1, MTOR, CYP3A4, CYP2D6, ASAH1, DEPP1, NUPR1, FNDC4, HPN, AP1S1, CYP1A2, LSS, NR0B2, EIF4E, ASNS, CYP2C19, KCNH2, INHBE, EIF4EBP1, GDPD3, WIPI1, SLC22A2, SERPINA3, TAGLN, SLC2A3

Set: PERHEXILINE CTD 00006493
